# epididymis development

Organism: Rattus norvegicus
Source: Gene Ontology annotations
Aspect: biological process
Evidence codes: IEP expression pattern; ISO sequence orthology; ISS sequence or structural similarity

The process whose specific outcome is the progression of an epididymis over time, from its formation to the mature structure.

Genes annotated directly (7):
- Gjb2 (gap junction protein, beta 2): involved in, IEP PMID:12388089
- Gjb5 (gap junction protein, beta 5): involved in, IEP PMID:12388089
- Adam7 (ADAM metallopeptidase domain 7): involved in, ISS; ISO
- Gjb1 (gap junction protein, beta 1): involved in, IEP PMID:12388089
- Ctnnb1 (catenin beta 1): involved in, IEP PMID:12960056
- Gja1 (gap junction protein, alpha 1): involved in, IEP PMID:12388089
- Ptpn6 (protein tyrosine phosphatase, non-receptor type 6): involved in, ISO

Identifier: GO:1905867
Synonyms: epididymus development
Parent terms: is a tube development; is a animal gross anatomical part developmental process
